# Chemical carcinogenesis - DNA adducts

Organism: Rattus norvegicus
Source: miEAA, KEGG mature

microRNAs (7):
rno-miR-132-3p, rno-miR-212-3p, rno-miR-23b-3p, rno-miR-290, rno-miR-292-5p, rno-miR-34a-5p, rno-miR-93-5p
